Highly expressed in Smooth muscle cell pulmonary artery
Rattus norvegicus, miEAA, Cellular miRNAome Highly expressed mature

microRNAs (10):
- rno-miR-22-3p
- rno-miR-10a-5p
- rno-let-7f-5p
- rno-miR-99b-5p
- rno-miR-221-3p
- rno-miR-125b-5p
- rno-miR-100-5p
- rno-miR-21-5p
- rno-let-7c-5p
- rno-miR-27a-3p
